Tomato spotted wilt virus (isolate D): curated Gene Ontology annotations
Source: UniProt-GOA
Evidence codes: ISS sequence or structural similarity

host cell Golgi membrane (cellular component, GO:0044178)
- GP (Envelopment polyprotein): located in, ISS

host cell endoplasmic reticulum membrane (cellular component, GO:0044167)
- GP: located in, ISS

virion membrane (cellular component, GO:0055036)
- GP: located in, ISS
